# negative regulation of histone H4-K16 acetylation

Organism: Homo sapiens
Source: miEAA, miRPathDB GO Biological process mature

microRNAs (3):
- hsa-miR-181a-5p
- hsa-miR-34a-5p
- hsa-miR-9-5p
